Gene list: hyp7 precursor cell(WBbt:0008069)
Species: Caenorhabditis elegans
Database: WormEnrichr library Anatomic Associations WormBase 2018
Set type: genes associated with an anatomical structure

Genes (34):
- dpy-11 (Thioredoxin-related transmembrane protein 1)
- daf-12 (Nuclear hormone receptor HR3;Nuclear hormone receptor family member daf-12)
- elt-6 (Transcription factor elt-6)
- lin-36 (Protein lin-36)
- lin-12 (lin-12/Notch intracellular domain)
- cki-2 (Cyclin-dependent kinase inhibitor domain-containing protein)
- eor-2 (EOR-2)
- sel-2 (Putative neurobeachin homolog)
- ref-2 (Zinc finger transcription factor ref-2)
- sur-2 (Mediator of RNA polymerase II transcription subunit 23)
- chw-1 (CHp/Wrch Rho-like protein homolog)
- lon-3 (Cuticle collagen lon-3)
- mab-5 (Homeobox protein mab-5)
- egl-5 (Homeobox protein egl-5)
- let-765 (Protein strawberry notch homolog)
- alx-1 (Apoptosis-linked gene 2-interacting protein X 1)
- mab-20 (Semaphorin-2A)
- baz-2 (Bromodomain adjacent to zinc finger domain protein 2)
- plx-1 (Sema domain-containing protein)
- eps-8 (SAM domain-containing protein;SH3 domain-containing protein)
- eor-1 (C2H2-type domain-containing protein;Zinc finger protein)
- sox-2 (HMG box domain-containing protein;Transcription factor sox-2)
- lin-17 (Frizzled-4)
- ddb-1 (DNA damage-binding protein 1)
- egl-17 (uncharacterized protein)
- ect-2 (Protein ECT2)
- egl-18 (Putative transcription factor egl-18)
- smp-1 (Sema domain-containing protein;Semaphorin-1A)
- eff-1 (Protein kinase domain-containing protein)
- vang-1 (Vang-like protein)
- vav-1 (Protein vav;Protein vav-1)
- ztf-6 (Zinc finger protein ztf-6)
- elt-1 (GATA-type domain-containing protein;Transcription factor elt-1)
- ten-1 (EGF-like domain-containing protein;Teneurin-1;Tox-GHH domain-containing protein)
